Organism: Homo sapiens
Source: Harmonizome dataset CCLE Cell Line Gene CNV Profiles
Set type: cell line
Association: gene-cell line associations by copy number variation of gene across cell lines
Measurement: copy number variation by microarray

High copy number (404):
UBE2U, EFCAB7, RIOK1, SSX2IP, UPRT, LOC390705, OR5AP2, P2RX3, PRG3, SSRP1, APLNR, CNOT12, PRG2, SLC43A3, BTBD18, SELENOH, OR9G9, OR5AR1, OR9G1, KMT2A, EPB41, PTPRU, SRSF4, YTHDF2, MECR,
TMEM200B, LRRC55, ZDHHC5, RTN4RL2, SMTNL1, YPEL4, MIR130A, SLC43A1, SERPING1, TIMM10, CLP1, UBE2L6, TMX2, MED19, OR5AK2, CTNND1, OR9G4, CAGE1, OR5AK4P, OPRD1, TMX2-CTNND1, MCOLN2, LPAR3, OR8U8, BCL10,
LOC646626, SAMD13, UOX, DNASE2B, MIR4423, SYDE2, MCOLN3, DNAI3, C1orf52, ACP3, PRKACB, TTLL7, GNG5, RPF1, CTBS, LINC01555, CRYBB2P1, DUSP7, LINC00696, GRM2, IQCF3, IQCF6, IQCF4P, TEX264, ITIH1,
NEK4, GLT8D1, SPCS1, SNORD19B, SNORD69, GNL3, SNORD19, IQCF5, IQCF1, IQCF2, DCAF1, RBM15B, MANF, MIR4787, C3orf18, HEMK1, CISH, MAPKAPK3, CYB561D2, TMEM115, ZMYND10, NPRL2, SELENOK, ACTR8, CHDH,
ABHD14B, ABHD14A, GPR62, PARP3, RRP9, RPL29, ACY1, PCBP4, ABHD14A-ACY1, LRP5L, PTH1R, MYL3, NRADDP, CCDC12, NAA80, HYAL3, IFRD2, GLYCTK, MIR135A1, HYAL1, HYAL2, TUSC2, POC1A, BAP1, STIMATE-MUSTN1,
STIMATE, MUSTN1, ITIH3, ITIH4, RAD54L2, RBM5-AS1, RBM6, MON1A, MST1R, SCAP, QARS, USP19, NDUFAF3, WDR6, DALRD3, MIR191, MIR425, IMPDH2, P4HTM, QRICH1, NICN1, MST1, APEH, TCTA, AMT,
SPATA12, PRKCD, DAG1, WNT5A, CACNA2D2, RFT1, CDHR4, AMIGO3, GMPPB, RNF123, INKA1, MIR5193, MIRLET7G, IP6K1, WDR82, TLR9, ALAS1, TWF2, ELP6, PDE12, IL17RB, CACNA2D3-AS1, LRTM1, LINC00971, TASOR,
DNAH1, NBEAL2, TNNC1, NISCH, SEMA3G, PHF7, GNAI2, RASSF1, LSMEM2, SEMA3B, CCDC66, PBRM1, MIR4271, C3orf62, SETD2, CCDC71, KLHDC8B, CIMIP7, LAMB2P1, LAMB2, CACNA1D, UBA7, CAMKV, TRAIP, PTPN23,
ASB14, ARIH2, ARIH2OS, HESX1, ARHGEF3-AS1, DENND6A, ARF4, USP4, BSN-DT, BSN, IL17RD, PPM1M, KIF9, RHOA, CSPG5, ESRG, MIR1226, STAB1, RBM5, IHO1, KLHL18, APPL1, ERC2-IT1, UQCC5, NT5DC2,
TKT, GPX1, KIF15, KIAA1143, ZNF502, ZNF501, DHX30, GNAT1, SLC38A3, SEMA3F, MIR711, COL7A1, UCN2, SLC25A20, TMEM42, MIR564, ZDHHC3, TGM4, PRKAR2A, DNAH12, XCR1, CCR1, CXCR6, LARS2-AS1, KIF9-AS1,
LIMD1-AS1, LIMD1, NCKIPSD, ARHGEF3, LARS2, SLC26A6, TMEM89, FBXW12, UQCRC1, PRSS42P, DOCK3, CBY3, SLC6A20, CCR9, DCP1A, MIR4793, CELSR3, SMARCC1, CDCP1, EXOSC7, CLEC3B, SLMAP, TOPAZ1, CAMP, MIR4443,
TMEM158, RTP3, CCR2, CCR3, CCR5, TREX1, SACM1L, FLNB, IP6K2, FYCO1, ZNF197, ZNF35, ZNF660, LTF, CCRL2, CDC25A, PLXNB1, ATRIP, CCDC51, TMA7, NME6, SPINK8, MAP4, LZTFL1, MIR138-1,
ZNF589, PFKFB4, LRRC2, CRIPTO, TMIE, ALS2CL, ABHD6, DNASE1L3, PRSS50, KCTD6, ACOX2, LOC100132146, ABHD5, PDHB, RPP14, CACNA2D3, ZNF445, TCAIM, SHISA5, ZKSCAN7, MIR3938, SNRK, FAM107A, PXK, FAM3D,
IGLL3P, SNRK-AS1, ANO10, SEC22C, POMGNT2, SS18L2, VIPR1, GASK1A, LYZL4, CFAP20DC, HIGD1A, KRABD1, ZNF662, CYP8B1, ACKR2, NKTR, ERC2, ZBTB47, KLHL40, CCDC13, CCDC13-AS1, CCK, HHATL, DDAH1, CPNE4,
EIF1B, OR6Q1, TRAK1, ENTPD3, ENTPD3-AS1, RPL14, ZNF621, ZNF620, ZNF619, NEK10, MOBP, OR9Q1, APRG1, LINC-PINT, EIF1B-AS1, SLC25A38, MKLN1, FEZF2, SLC4A7, RPSA, SNORA62, SNORA6, HCG23, BTNL2, XIRP1,
GORASP1, TTC21A, HLA-DRA, CCR8, CX3CR1, EOMES, VILL, MIR26A1, MIR29A, MIR29B1, LRRC3B, LINC00693, WDR48, PTPRG-AS1, AZI2, CMC1, MYRIP, CEP15, DCLK3, EPM2AIP1, SLC22A14, SLC22A13, MYD88, OXSR1, ACAA1,
CSRNP1, DLEC1, PLCD1, GOLGA4

Low copy number (175):
SMAP1, ZSWIM1, POU2AF3, WIPF3, SPATA25, NEURL2, TIAM2, VAPB, SEC23A, GEMIN2, PNN, GRK3, ARFGEF1, GRIK2, MIR203B, MIR203A, ASPG, KIF26A, TDRD9, MIA2, LOC100288846, TRAPPC6B, MIR3654, GPR137C, GRIP1,
SCN3B, ABLIM1, CCT6A3P, FBXO33, ABL2, SNORA22, CCT6A2P, GUSB, VKORC1L1, ZNF117, ZNF273, ERV3-1, LOC493754, YWHAEP1, ZNF680, LOC641746, ZNF107, TMEM248, GTF2IRD1P1, SBDS, RABGEF1, EYA1, ASL, LINC01005, ZNF735,
ZNF736, LINC00174, CRCP, ZNF138, ANO5, KCTD7, ZNF733P, LOC100287704, STAG3L4, PMS2P4, ZNF727, CALN1, TMPRSS2, INTS4P2, LINC00639, ZNF92, UCK2, LOC441242, ANKRD36, TSNARE1, LINC00240, TPST1, BMS1P20, GOLGA8DP, POU2AF2,
COLCA1, MTG1, OBI1-AS1, LOC100132078, KIR3DL1, C11orf87, MIR4491, ABCA13, ACAT1, POGLUT3, HOATZ, MIR34C, LAYN, MIR34B, FDX1, RDX, ARHGAP20, POU2AF1, IL18, TEX12, NKAPD1, PIH1D2, ATM, FDXACB1, CRYAB,
DLAT, C11orf52, CUL5, DIXDC1, HSPB2-C11orf52, HSPB2, NPAT, NCK2, LOC642846, DDX10, BTG4, ZC3H12C, ALG9, PPP2R1B, BCO2, PLET1, SDHD, TIMM8B, C11orf65, PTS, CFAP68, OR14I1, LINC00900, MSANTD4, SIK2,
ZNF679, ANKK1, NCAM1-AS1, TMPRSS5, AASDHPPT, RAB39A, MIR4301, EXPH5, CASP12, CASP4, CLDN25, CARD16, TTC12, DDI1, KBTBD3, CADM1, NXPE2, CARD17P, CARD18, HTR3A, ZW10, USP28, CASP1, HTR3B, ASAH2,
REXO2, CASP5, POM121L8P, MIR4693, NXPE4, ADAMTSL3, LINC00221, NNMT, LOC643733, GRIA4, LOC643923, ALKBH8, SLC35F2, C11orf71, SLN, NXPE1, ZBTB16, RBM7, KIF26B, ELMOD1, DRD2, CPA6, NCAM1, GUCY1A2, USP18

Gene list: HS944T
disease: melanoma (skin primary) (Cell Line Ontology, CLO_0004247)
